Organism: Danio rerio
Source: FishEnrichr library GO Molecular Function 2018
Set type: genes annotated to a Gene Ontology molecular function

Genes (19):
gabra6a, chrnd, grid2, gabra3, si:ch211-251b21, gabra4, gabrg2, grik5, grik1b, gabra1, grik1a, grid1a, gabra2a, grik4, gabrg1, si:dkey-183j2, grid1b, gabra5, gabra6b

Gene list: transmitter-gated ion channel activity involved in regulation of postsynaptic membrane potential (GO:1904315)
